GO term: sodium channel inhibitor activity
Species: Xenopus laevis
Database: Gene Ontology annotations
Description: Binds to and stops, prevents, or reduces the activity of a sodium channel.
Identifier: GO:0019871
Parent terms: is a ion channel inhibitor activity; is a sodium channel regulator activity
Aspect: molecular function
Evidence codes: IEA electronic annotation

Genes annotated directly (2):
- nedd4l.L (NEDD4 like E3 ubiquitin protein ligase L homeolog): enables, IEA
- nedd4l.S (NEDD4 like E3 ubiquitin protein ligase S homeolog): enables, IEA
